Organism: Homo sapiens
Source: Gene Ontology annotations
Aspect: molecular function
Evidence codes: IDA direct assay; IMP mutant phenotype

Genes annotated directly (3):
- TRABD (TraB domain containing): enables, IMP PMID:38843396
- NME4 (NME/NM23 nucleoside diphosphate kinase 4): enables, IDA PMID:17028143; IDA PMID:23150663
- NME3 (NME/NM23 nucleoside diphosphate kinase 3): enables, IDA PMID:37584589

GO term: mitochondrion-mitochondrion outer membrane tether activity
The binding activity of a molecule that brings together two mitochondrion membranes via membrane lipid binding or by interacting with a mitochondrial outer membrane protein, to establish or maintain the localization of the mitochondrion.
Identifier: GO:0160204
Parent terms: is a membrane-membrane adaptor activity
